# TET1 (tet methylcytosine dioxygenase 1)

Organism: Homo sapiens
Source: ChEA3 tissue library, retina
Content: genes co-expressed with the factor in samples of this tissue

Co-expressed genes (300):
RGS22, ADGRL3, ZNF292, FRYL, BAZ2B, HES5, CHD7, ANKRD36, TRDMT1, FAT3, NBEA, HMX1, THAP12P2, CSRNP3, PHIP, PCM1, TTC23L, WDFY3, TTC21B, ZEB2, SUGT1, RP11-768G7.1, PRDM13, RORB, RPL17P19,
ANKRD36C, SLCO5A1, RP11-183E9.2, MEIS1, RP11-598O12.1, RFX3, TRIM13, FOXP2, ZBTB10, CENPC, DST, PTPRG, SSBP2, ADGRV1, ZNF644, AC073109.2, RP11-112L18.1, N4BP2, HMGB1P41, LRRTM3, RP11-342L8.2, PGAM1P9, ANKRD26P4, ZNF638, H4C6,
ACVR2A, GXYLT1P3, LCORL, AMER2, ZNF385D, ZNF704, ZNF608, ZNF484, KALRN, MRPS21P3, IFNK, SPINK7, RP5-837I24.1, ERCC6L2, RPL7L1P8, RP11-131K17.1, CTC-303L1.1, PCDHGB9P, ADGRB3, POU2F1, ZBTB37, ST13P20, RP11-712B9.6, NPM1P41, PCDHB3,
ZNF678, RP11-759A9.2, RP11-648L3.1, PCDHB19P, ANKRD20A2P, STAG1, RP11-98H4.4, THSD7A, RP11-203L2.3, NHLRC2, VENTXP7, ATAD2B, PCDH9, HADHAP1, CRB1, ILDR2, HDAC9, FZD3, CTB-179I1.1, ZNF454, CTD-2530H12.5, PGBD4P3, AKT3, RP11-116O11.2, AC004945.1,
RP11-311B14.1, RBM12B, RPS3AP42, RP11-373N22.4, RP1-28C20.1, ATF7IP, RPL21P32, CFL1P7, RP11-87N24.1, HMBOX1, PTPRQ, AC006994.1, RP11-408A13.2, RP11-95P9.1, EIF4EP3, FAHD2P1, CTB-179I1.2, BTF3P12, NOTCH1, PCDHGB8P, RP11-57B24.2, CNTLN, RP11-428L21.2, CNOT6L, RP5-837I24.5,
MED13L, SCAND3P1, RP11-154D3.1, KIAA1958, AC145141.1, PTPN4, PSAPL1, HMGN2P30, RIMBP3C, GJE1, STON1-GTF2A1L, NRXN1, MON2, PHF3, WDR33, CREB1, RP1-209B5.2, UBR5, RP11-20P5.2, ST18, FAM184B, GS1-165B14.2, RP11-98H4.1, SNX13, BIRC6,
RP11-621K7.1, ATM, RP11-20I6.1, REPS1, RP11-486G15.1, RP11-10G15.4, RP11-213G2.3, GRM8, AC092835.2, ILF2P1, PHB1P13, KMT2C, ZNF660, MAGI1, ACTG1P18, RP11-665C14.1, DNAJA1P5, BTNL2, SP4, LGR4, SAMTOR, QTMAN, LRP6, CTC-563A5.4, ZNF654,
ZNF354C, OTUD4P1, RP11-15B24.3, MED28P8, CPSF6, RP11-553K23.2, RP11-46A10.6, LHX9, RPS20P5, SLC2A3P2, RP11-744O11.2, DDX10P1, RP11-616L12.4, NEUROG2, RP11-144C15.1, ANGPTL1, INSYN2A, NAT8, AP000857.2, ZC3H12C, PHB1P7, TPTE2P5, RP11-70K10.2, ZNF141, ALMS1P1,
ZMYM2, NRARP, GAPDHP42, RP11-521A24.1, RP11-144C15.2, RP11-317F20.2, RP11-82O2.2, STON2, PCDHB12, ZNF214, AC092881.1, BTG1P1, RP11-606P2.1, DENND1B, CTAGE14P, RP11-441M10.1, GUSBP9, MEGF10, DENND4C, SNX18P4, OR9R1P, RP11-1023L17.1, ZSCAN23, ANKRD26, HDAC4,
RIF1, SNTG1, PDS5B, ANKRD36B, BLTP1, AC159540.14, ZBTB20, MTCL3, ATP6V1G1P4, STXBP5L, RSBN1, TBL1XR1, RPL18P10, RP11-204M4.1, KCNRG, FBXW7, FNTAP2, BARD1, RP11-1008M1.1, YBX1P3, ACVR2B, RP11-780M14.1, NDUFB11P1, P2RY1, PGAP1,
RP11-218C23.1, GRIA4, LFNG, AC000374.1, RP3-406A7.5, ZXDC, AC130709.1, INO80D, STOX2, SAMM50P1, BOLA2P3, RP11-108M11.3, SPICE1, RP11-119F7.3, RP11-885B4.2, AP000889.1, LIPT1P1, PAN3, ARHGEF26, TAS2R64P, AC069063.2, RP4-730K3.3, RLF, P2RY12, EEPD1,
RP1-134O19.3, ZPR1P1, SNRPGP18, IGSF9B, TUT4, TNRC18P1, N4BP2L2, MRPL22P1, CTD-2146O16.1, PROKR1, RP11-174C7.3, RP11-195B21.3, CTD-2119L1.1, PHF20L1, NANOGP4, JKAMPP1, RP3-465N24.5, SNRPEP8, H1-2, ARMC8, CLVS1, ENPP7P10, RASGEF1B, AP000925.2, RP11-61K20.1
